Organism: Mus musculus
Source: MSigDB 2026.2.Mm, BioCarta pathways

Members (12):
- Cdc25a (cell division cycle 25A)
- Cdc25b (cell division cycle 25B)
- Cdc25c (cell division cycle 25C)
- Cdk1 (cyclin dependent kinase 1)
- Cdk2 (cyclin dependent kinase 2)
- Cdk4 (cyclin dependent kinase 4)
- Chek1 (checkpoint kinase 1)
- Myt1 (myelin transcription factor 1)
- Rb1 (RB transcriptional corepressor 1)
- Trp53 (transformation related protein 53)
- Wee1 (WEE 1 homolog 1 (S. pombe))
- Ywhah (tyrosine 3-monooxygenase/tryptophan 5-monooxygenase activation protein, eta polypeptide)

Gene list: BIOCARTA_RB_PATHWAY
RB Tumor Suppressor/Checkpoint Signaling in response to DNA damage. Cell cycle checkpoint controls at the G1 to S transition and the G2 to M transition prevent the cell cycle from progressing when DNA is damaged. The ATM protein kinase detects DNA damage and in response to this activates DNA repair factors and inhibits cell cycle progression. Two of the proteins that ATM phosphorylates in response to DNA damage are the tumor suppressor p53 and the checkpoint kinase chk1. In turn, the tumor suppressor p53 interacts with p21 to block the activity of cdk2 (cyclin dependent kinase 2) preventing passage from G1 to S phase and harmful replication of damaged DNA. One of the targets of cdk2 is the Rb gene product, another tumor suppressor. When dephosphorylated, Rb interacts with E2F transcription factors and prevents transcription of genes required for progression through the cell cycle. When phosphorylated by cell cycle dependent kinases like cdk2 and cdk4, Rb no longer interacts with E2F and the cell cycle proceeds through the G1-S checkpoint. DNA damage also regulates the G2-M phase transition by acting on the cell cycle regulator cdc2.
